Organism: Homo sapiens
Source: Human Phenotype Ontology gene annotations

Genes with this phenotype in their diseases (1):
- HYAL1 (hyaluronidase 1): mucopolysaccharidosis type 9 (OMIM:601492, 1/1)

Phenotype: Acetabular erosions
Erosion (loss of substance) of the acetabular subchondral cortical bone. The acetabulum is the concave surface that meets with the head of the femur, forming the hip joint.
Identifier: HP:0033640
Parent terms: is a Abnormal acetabulum morphology
